# cellular response to calcium ion

Organism: Xenopus laevis
Source: Gene Ontology annotations
Aspect: biological process
Evidence codes: IEA electronic annotation; ISS sequence or structural similarity

Any process that results in a change in state or activity of a cell (in terms of movement, secretion, enzyme production, gene expression, etc.) as a result of a calcium ion stimulus.

Genes annotated directly (2):
- slc25a24.L (solute carrier family 25 member 24 L homeolog): acts upstream of or within, ISS
- slc25a24.S (solute carrier family 25 member 24 S homeolog): acts upstream of or within, ISS

Genes annotated directly: acts upstream of or within, IEA (8):
- cpne3.S (copine III S homeolog)
- rasa4.L (RAS p21 protein activator 4 L homeolog)
- rasa4.S (RAS p21 protein activator 4 S homeolog)
- cpne2.S (copine II S homeolog)
- rasal1.L (RAS protein activator like 1 (GAP1 like) L homeolog)
- cpne1.L (copine I L homeolog)
- cpne3.L (copine III L homeolog)
- cpne1.S (copine I S homeolog)

Identifier: GO:0071277
Synonyms: cellular response to Ca2+ ion
Parent terms: is a response to calcium ion; is a cellular response to metal ion
